# PMC8582303-peerj-09-12353-s001.xlsx-656-BMPR1A BMPR1A

Organism: Homo sapiens
Source: Enrichr library Rummagene kinases
Set type: gene sets mined from supplementary tables of open-access papers
Resource: https://rummagene.com/

Genes (156):
ARID5B, PTP4A2, ZXDA, LPP, TRIM14, WARS2, UBE2F, VKORC1L1, UGT2B17, H3-3A, PNPLA3, FBXW7, KATNAL1, GNG5B, ZDHHC5, BRAP, FYB1, PURA, UGT2B7, PEX2, ZBTB18, HSP90AA4P, VCL, RABGAP1, DNAJA1,
SIX4, ZFP36L1, TNFSF9, FZD5, CDC50A, STC2, BACH2, HSPB6, TM9SF3, CCSER2, ARID1B, UGT2B11, STK17B, ZBTB7A, AASDHPPT, BRI3BP, CHAC1, L1CAM, DGKH, SIK3, ZNF703, ARL6IP1, LONRF3, EXOC8, RNF41,
PEA15, ASH1L, JCAD, UGT2B28, ARSK, MGAT4C, EIF2B1, HOXC4, SAR1B, ZFP62, HIC2, AMER1, RAI1, EREG, HERPUD2, RAB3GAP1, TAGLN2, SLC16A1, COQ10B, ZXDB, IKZF4, G3BP2, CRIM1, TFRC, KIAA0408,
CD55, AP2B1, UGT2B10, STRN, TTC8, MOSMO, NDUFA2, TAFA1, DNAJC21, ZFP36L2, LEPROTL1, TRIM8, ARGLU1, MDM2, LRRC31, SVIP, UGT2B15, TMEM178B, ALKBH5, UGT2B4, ITPRIPL2, CCND2, PDPK2P, CXCL5, EPHA1,
RPUSD2, SLC35F6, SCOC, AJAP1, RAB5C, PDPK1, PPP3R1, CEP89, SGMS1, NR2C2, ELK4, SPSB1, NUFIP2, AKAP8, LIN9, NFIB, HSP90AA1, FXR1, SCAMP1, ID4, SPATA2, PHF8, CXCL6, SEMA3F, AKAP11,
CCDC80, CUL2, HHIP, HOXA11, TMBIM6, TTYH3, PRMT7, CREB1, RRAGC, RAB30, SYNCRIP, ITGB8, EXOC5, RORA, H2BC13, REL, PALLD, H3-5, STARD8, LMNB2, NRIP1, SH3BP5, MECP2, SPIN4, CRIPT,
SRP9, GNG5, NEDD4L, BUB3, SMCR8, METTL8

Study: PMC8582303
